Organism: Homo sapiens
Source: miEAA, TransmiR Transcription factors precursor

microRNAs (38):
- hsa-mir-10396a
- hsa-mir-1178
- hsa-mir-216a
- hsa-mir-2278
- hsa-mir-23b
- hsa-mir-24-1
- hsa-mir-27b
- hsa-mir-301a
- hsa-mir-30a
- hsa-mir-335
- hsa-mir-3529
- hsa-mir-3648-2
- hsa-mir-3936
- hsa-mir-4260
- hsa-mir-4435-2
- hsa-mir-4485
- hsa-mir-4521
- hsa-mir-4530
- hsa-mir-454
- hsa-mir-4638
- hsa-mir-4756
- hsa-mir-548d-1
- hsa-mir-6081
- hsa-mir-6090
- hsa-mir-6736
- hsa-mir-6756
- hsa-mir-6766
- hsa-mir-6773
- hsa-mir-6775
- hsa-mir-6779
- hsa-mir-6799
- hsa-mir-6827
- hsa-mir-6853
- hsa-mir-6886
- hsa-mir-6889
- hsa-mir-7107
- hsa-mir-760
- hsa-mir-7853

microRNA set: WWTR1
